mitotic spindle (GO:0072686)
Caenorhabditis elegans, WormEnrichr library GO Cellular Component 2018

Set type: genes annotated to a Gene Ontology cellular component

Genes (25):
- rpn-2 (26S proteasome non-ATPase regulatory subunit 1)
- cdc-14 (Tyrosine-protein phosphatase cdc-14)
- tba-9 (Tubulin alpha chain)
- cls-2 (Protein CLASP-2;TOG domain-containing protein)
- ska-1 (SKA complex subunit 1)
- pam-1 (Puromycin-sensitive aminopeptidase)
- ZK1127.4 (Protein BCCIP homolog)
- cdk-1 (Cyclin-dependent kinase 1)
- rmd-1 (Regulator of microtubule dynamics protein 1)
- cmd-1 (Calmodulin;EF-hand domain-containing protein)
- pph-5 (Serine/threonine specific protein phosphatases domain-containing protein;Serine/threonine-protein phosphatase 5)
- paa-1 (putative serine/threonine-protein phosphatase PP2A regulatory subunit)
- spd-1 (Protein regulator of cytokinesis 1)
- tba-6 (Tubulin alpha chain)
- mbk-2 (Dual specificity tyrosine-phosphorylation-regulated kinase mbk-2)
- csc-1 (Chromosome segregation and cytokinesis defective protein 1)
- Y19D2B.1 (Tubulin_C domain-containing protein)
- zen-4 (Kinesin-like protein)
- cyk-4 (Rac GTPase-activating protein 1)
- mdf-1 (uncharacterized protein)
- sep-1 (Separin homolog sep-1)
- cdc-37 (Hsp90 chaperone protein kinase-targeting subunit;putative Hsp90 co-chaperone cdc37)
- tba-1 (Tubulin alpha chain)
- chc-1 (putative clathrin heavy chain 1)
- ZK430.5 (separase)
